Organism: Caenorhabditis elegans
Source: WormBase phenotype annotations

Genes whose perturbation gives this phenotype (6):
- alg-2 (Protein argonaute-1): (allele) WBPaper00032117
- lin-28 (Protein lin-28): (allele) WBPaper00032117
- lin-41 (Protein lin-41): (allele) WBPaper00032117
- T07D3.10 (ncRNA): (allele) WBPaper00032117
- alg-1 (Protein argonaute-1): (allele) WBPaper00032117
- T07D3.11 (ncRNA): (allele) WBPaper00032117

Further genes annotated to more specific terms (7):
- lin-4 (ncRNA)
- let-7 (ncRNA)
- sid-1 (Systemic RNA interference defective protein 1)
- F59G1.13 (ncRNA)
- F59G1.12 (ncRNA)
- F59G1.10 (ncRNA)
- F59G1.4 (LisH domain-containing protein;VQ domain-containing protein)

Phenotype: protein RNA interaction variant
Variations in the selective and non-covalent physical association between a protein and a specific RNA sequence, compared to control.
Identifier: WBPhenotype:0001371
Parent terms: is a protein interaction variant
Child terms with annotated genes: protein RNA interaction abolished (1); polysome mRNA association variant (6)
